GO term: positive regulation of canonical Wnt signaling pathway
Species: Mus musculus
Database: Gene Ontology annotations
Description: Any process that increases the rate, frequency, or extent of the Wnt signaling pathway through beta-catenin, the series of molecular signals initiated by binding of a Wnt protein to a frizzled family receptor on the surface of the target cell, followed by propagation of the signal via beta-catenin, and ending with a change in transcription of target genes.
Identifier: GO:0090263
Synonyms: positive regulation of canonical Wnt receptor signaling pathway; positive regulation of canonical Wnt receptor signalling pathway; positive regulation of canonical Wnt-activated signaling pathway; positive regulation of Wnt receptor signaling pathway through beta-catenin
Parent terms: is a positive regulation of Wnt signaling pathway; is a regulation of canonical Wnt signaling pathway
Regulates: positively regulates canonical Wnt signaling pathway
Aspect: biological process
Evidence codes: IBA biological aspect of ancestor; IC inferred by curator; IDA direct assay; IEA electronic annotation; IGI genetic interaction; IMP mutant phenotype; ISO sequence orthology; ISS sequence or structural similarity

Genes annotated directly (58):
- Adgra2 (adhesion G protein-coupled receptor A2): involved in, IDA PMID:28803732; IBA
- Adnp (activity-dependent neuroprotective protein): involved in, IMP PMID:32533114
- Aspm (abnormal spindle microtubule assembly): acts upstream of or within, IGI with Ctnnb1 PMID:21937711
- Bmal1 (basic helix-loop-helix ARNT like 1): involved in, IMP PMID:22611086; IMP PMID:23525013
- Csnk1e (casein kinase 1, epsilon): acts upstream of or within, IGI with Dvl1 PMID:14966280; IGI with Dvl2 PMID:17606995 | involved in, IBA
- Ctdnep1 (CTD nuclear envelope phosphatase 1): acts upstream of or within, IMP (positively regulates canonical Wnt signaling pathway) PMID:23469192
- Daam2 (dishevelled associated activator of morphogenesis 2): involved in, IDA PMID:22227309; IBA
- Ddx3x (DEAD box helicase 3, X-linked): involved in, ISS; ISO
- Dlx5 (distal-less homeobox 5): acts upstream of or within, IMP PMID:17804636
- Eda (ectodysplasin-A): acts upstream of or within, IMP (positively regulates canonical Wnt signaling pathway) PMID:19619491
- Fgf10 (fibroblast growth factor 10): acts upstream of or within, IMP PMID:16720875
- Fgf2 (fibroblast growth factor 2): acts upstream of or within, IDA (positively regulates canonical Wnt signaling pathway) PMID:16858399
- Fgf9 (fibroblast growth factor 9): acts upstream of or within, IMP (positively regulates canonical Wnt signaling pathway) PMID:18533146
- Fgfr2 (fibroblast growth factor receptor 2): acts upstream of or within, IMP PMID:16720875; IGI with Fgfr1 (positively regulates canonical Wnt signaling pathway) PMID:18533146
- Fgfr3 (fibroblast growth factor receptor 3): acts upstream of or within, IMP PMID:19407216
- Fzd9 (frizzled class receptor 9): involved in, IMP PMID:24860427
- Hhex (hematopoietically expressed homeobox): involved in, ISS; ISO
- Lgr4 (leucine-rich repeat-containing G protein-coupled receptor 4): involved in, IDA PMID:21693646; IMP PMID:21727895; IMP PMID:23393138; IEA; 1 more
- Lgr5 (leucine rich repeat containing G protein coupled receptor 5): involved in, IMP PMID:21727895; IBA; IEA; ISO
- Lmx1a (LIM homeobox transcription factor 1 alpha): involved in, IC (part of midbrain dopaminergic neuron differentiation) PMID:19951692
- Lrrk2 (leucine-rich repeat kinase 2): involved in, ISS (occurs in membrane); IEA; ISO
- Nle1 (notchless homolog 1): acts upstream of or within, IMP PMID:23231322
- Nrarp (Notch-regulated ankyrin repeat protein): acts upstream of or within, ISO | involved in, IBA
- Pin1 (peptidyl-prolyl cis/trans isomerase, NIMA-interacting 1): involved in, IC PMID:22645310; ISO
- Ppm1a (protein phosphatase 1A, magnesium dependent, alpha isoform): involved in, IBA; IEA; ISO
- Prdm15 (PR domain containing 15): involved in, IMP PMID:28740264
- Rbpj (recombination signal binding protein for immunoglobulin kappa J region): acts upstream of or within, IMP (part of cardiac muscle cell fate commitment) PMID:22711842
- Reck (reversion-inducing-cysteine-rich protein with kazal motifs): involved in, IDA PMID:28803732
- Rnf220 (ring finger protein 220): involved in, ISS; ISO
- Ror2 (receptor tyrosine kinase-like orphan receptor 2): involved in, IDA PMID:18215320
- Rps12 (ribosomal protein S12): acts upstream of, ISO
- Rspo1 (R-spondin 1): involved in, IDA PMID:21693646; IBA; IEA; ISO
- Rspo2 (R-spondin 2): acts upstream of or within, IDA PMID:18256198; IGI with Lrp6 PMID:18256198; IMP (positively regulates canonical Wnt signaling pathway) PMID:18256198; IDA (positively regulates canonical Wnt signaling pathway) PMID:19213727 | involved in, IBA
- Rspo3 (R-spondin 3): acts upstream of or within, IDA PMID:16543246; IMP (positively regulates canonical Wnt signaling pathway) PMID:18842812 | involved in, IBA
- Sbno1 (strawberry notch 1): involved in, IMP PMID:39343943
- Sema5a (sema domain, seven thrombospondin repeats (type 1 and type 1-like), transmembrane domain (TM) and short cytoplasmic domain, (semaphorin) 5A): involved in, IDA (has input Ctnnb1) PMID:19850054
- Sfrp2 (secreted frizzled-related protein 2): acts upstream of or within, IGI with Wnt3a PMID:18166153 | involved in, IDA (occurs in intestinal epithelial cell) PMID:19001373; IDA PMID:20723538; ISO; IEA
- Sfrp4 (secreted frizzled-related protein 4): acts upstream of or within, ISO
- Smad3 (SMAD family member 3): involved in, ISO; IEA
- Sox4 (SRY (sex determining region Y)-box 4): involved in, IDA PMID:17875931; IMP (positively regulates positive regulation of cell population proliferation) PMID:17875931
- Spin4 (spindlin family, member 4): involved in, IMP PMID:36927955; IEA; ISO
- Src (src proto-oncogene, non-receptor tyrosine kinase): acts upstream of or within, IGI with Wnt3a PMID:19920076; IGI with UniProtKB:Q08463 PMID:19920076
- Sulf2 (sulfatase 2): acts upstream of or within, IMP PMID:23740243
- Tgfb1 (transforming growth factor, beta 1): acts upstream of, ISO | involved in, IEA; ISO
- Thra (thyroid hormone receptor alpha): involved in, IC PMID:19001373
- Tmem198 (transmembrane protein 198): involved in, IBA; IEA; ISO
- Tmem9 (transmembrane protein 9): involved in, IMP PMID:30374053; ISS; IEA; ISO
- Tnks2 (tankyrase, TRF1-interacting ankyrin-related ADP-ribose polymerase 2): involved in, ISS; IBA; ISO
- Ttc21b (tetratricopeptide repeat domain 21B): acts upstream of or within, IMP (has input Neurod1) PMID:27482817; IMP (has input Sp5) PMID:27482817
- Ube2b (ubiquitin-conjugating enzyme E2B): involved in, IMP PMID:18339854
- Usp8 (ubiquitin specific peptidase 8): involved in, IBA; IEA; ISO
- Vps35 (VPS35 retromer complex component): involved in, IGI with Wnt1 PMID:17239604
- Wls (wntless WNT ligand secretion mediator): involved in, IMP (occurs in head) PMID:20614471; IEA; ISO
- Wnt10b (WNT family member 10B): acts upstream of or within, IDA PMID:19723499
- Wnt3a (WNT family member 3A): acts upstream of or within, IDA PMID:18155657; IDA PMID:23740243 | involved in, IEA; ISO
- Xiap (X-linked inhibitor of apoptosis): involved in, IBA; IEA
- Yap1 (yes-associated protein 1): acts upstream of or within, IDA (positively regulates canonical Wnt signaling pathway) PMID:17980593
- Zbed3 (zinc finger, BED type containing 3): acts upstream of or within, IDA PMID:19141611; IMP PMID:19141611 | involved in, IBA

Genes annotated directly: involved in, IBA (12):
Ankrd66, Csnk1g1, Csnk1g2, Csnk1g3, Gpc5, Lypd6, Nek4, Potefam3a, Ppm1b, Ppm1n, Rspo4, Zranb1

Genes annotated directly: involved in, ISS; IBA; IEA; ISO (4):
Tnks, Gpc3, Fam53b, Gid8

Genes annotated directly: involved in, IEA; ISO (21):
Bambi, Cdh3, Col1a1, Dapk3, Dkk2, Egf, Egfr, Ilk, Jrk, Kank1, Lrrk1, Nfkb1, Ptk7, Ruvbl1, Scel, Sfrp1, Tbl1xr1, Usp46, Vcp, Wdr48, Wnk1

Genes annotated directly: involved in, IBA; ISO (5):
- Caprin2 (caprin family member 2)
- Csnk1d (casein kinase 1, delta)
- Frat1 (frequently rearranged in advanced T cell lymphomas)
- Plekha4 (pleckstrin homology domain containing A4)
- Ubr5 (ubiquitin protein ligase E3 component n-recognin 5)

Genes annotated directly: involved in, ISS; IEA; ISO (8):
- Rnf146 (ring finger protein 146)
- Gskip (GSK3B interacting protein)
- Amer1 (APC membrane recruitment 1)
- Ccar2 (cell cycle activator and apoptosis regulator 2)
- Trpm4 (transient receptor potential cation channel, subfamily M, member 4)
- Atp6ap2 (ATPase, H+ transporting, lysosomal accessory protein 2)
- Dact1 (dishevelled-binding antagonist of beta-catenin 1)
- Usp34 (ubiquitin specific peptidase 34)

Genes annotated directly: involved in, ISO (9):
Map3k1, Peg12, Pin1rt1, Ppp2r3a, Usp47, Wdr20, Wdr20rt, Wnk2, Zeb2
